# dorsolateral part of Int

Organism: Mus musculus (genes given as human orthologs)
Source: Harmonizome dataset Allen Brain Atlas Adult Mouse Brain Tissue Gene Expression Profiles
Set type: tissue
Association: gene-tissue associations by differential expression of gene across tissues
Measurement: gene expression by in situ hybridization

High expression (1289):
UPF3B, UNC13D, ABCB10, FAM91A1, ANKRD22, RFT1, BPIFB2, TMEM127, TMIE, MAP7D1, MSANTD4, NOP10, B3GNT4, SPACA9, DGLUCY, FAM120B, OR8I2, TREML2, FAM161B, PDCD10, TAF7L, GNE, MZT1, TRIM17, F9,
TFEB, ANKRD53, SEC14L3, CATSPER2, ZBTB26, RUVBL1, PNPLA3, CCR1, PPP2R2D, TTF2, ZNF426, SERPINI2, SP110, MECR, KDM6A, REN, TTC39B, ARL13A, CNKSR1, HVCN1, INO80C, NR0B2, SLC36A1, THNSL1, PES1,
PEDS1, HECTD1, MMP20, MFAP4, TPCN1, OGDHL, MRPL3, EIF2AK4, PAN2, CD164L2, CES4A, TMEM184C, ZNF622, PHF10, FBXO40, ACSL4, PLAAT1, PALS1, JPT2, OTC, RAD23A, FCMR, FGF18, MARK1, CFAP90,
BPIFA2, TIMM8A, MMP19, ZNF354C, CHP2, PADI3, LRRCC1, PRKAG1, ASXL1, GMEB1, ESRRG, ABCC10, ZBTB37, ZNF397, ERBIN, PKLR, CEP43, CALN1, COL13A1, PARM1, OOSP2, CDK6, ERBB3, VEGFC, SERTAD1,
CCDC14, ARSA, VAX2, NIPBL, VWC2, VPS72, BMP8A, APOO, RHOQ, CBLIF, IFT20, COG7, RGS13, CCDC85B, POMGNT2, ACOX2, LKAAEAR1, NPRL3, PROX2, IGF2R, ENPEP, B3GALT1, NDUFB3, IKBKG, PAQR4,
GLTPD2, SCIN, MRM1, CCDC71L, CABYR, USP36, SCFD2, MRPL17, TERT, MCAT, ZNF787, G6PC3, CHCHD7, CLEC6A, GSKIP, ARMH4, NKAPL, TAMM41, TUSC1, TRMT2B, TDRP, TMEM217, NLRP10, AGTR2, MAP3K9,
ZNF638, CDK8, HSD17B1, TEN1, ESRRB, TNFSF13B, TSNAXIP1, DVL2, LRRC59, ZFP62, FGF1, SIAE, THOC7, UBE2W, ACAT1, VPS9D1, TNNI2, PLA2G4E, BEST1, UBTD1, AMDHD1, ZNF112, RNASEH2C, INTS15, HEPACAM2,
NDUFB2, PITRM1, PID1, WDR59, DPYSL3, KIF6, TRIM45, IRAG2, DDT, UBQLN4, NAA30, XYLB, DNAH7, SMIM19, ZFYVE9, NABP1, CHGB, STYK1, LARP7, DDX17, PPIG, PRKAA1, MRPS18A, DDX1, TIGAR,
METTL16, OSR1, ADAD1, SHROOM4, SPOUT1, BOLA3, RPUSD4, CCL20, XPO4, TMEM230, MON1A, NIPA1, MOGS, RAD9B, WASF3, PEBP4, PRKX, NDUFS6, HAS3, CGRRF1, SERPINA5, RHBG, HAO1, SHLD2, WDR36,
OR4D6, KRT222, PPHLN1, SMC4, RENBP, RRP1B, KIF16B, KLHL12, NMNAT1, SPMIP10, KCNK6, C18orf32, ATF1, HOXA7, MSH2, IFNB1, GRSF1, KYAT3, VPS33B, PCDHB11, CFAP97, IWS1, ANKRD9, COIL, ATF7IP2,
TMEM26, ELOVL5, MALSU1, SRCAP, BTNL9, EIF2S3, RIIAD1, PDCD6IP, RRAGB, PIGM, ABCA5, PDCD2, NKPD1, NGDN, POLRMT, SLC22A23, NRN1L, TCAP, DDX60, TSC22D2, TAF2, SERTAD3, CTNNBIP1, LRRK1, NUP37,
PGM3, TNFRSF18, LYPD5, LEMD2, ZNF8, HHATL, SLCO5A1, RNF103, GP2, PRSS41, TMPRSS12, EBAG9, ACSM2A, ACP1, CABLES2, ATP1A4, NT5C3B, SPOP, DOCK9, SAT1, GSX2, TMEM14A, ICE2, DGKK, ARMC6,
ITIH4, SLC6A17, CHST2, SVIP, NUP214, OR1M1, INHBB, LHFPL3, SNX5, GPR68, ARL1, R3HCC1L, MICU3, DNMBP, ZNF385A, POLR3GL, LYPLA1, IFFO1, IFNGR1, CDS1, HHEX, HEXA, LGI3, PRDM15, SGF29,
JHY, MARCHF3, PTGFR, HACD1, MANEA, AFG3L2, STK36, CAVIN4, PDE12, TRPC5, SACK1A, CDK12, KCNA10, LRRC18, NPAS4, ZCCHC4, XAB2, IL10RA, FLVCR1, STMN2, HGS, CES3, RPGRIP1, ZNF35, PLAA,
STUB1, TBC1D4, CARD9, TMEM185A, BRD9, STK35, C5orf47, H2AJ, SERPINA9, AKR1C4, PSME2, ZKSCAN8, N4BP3, CCDC154, SCRN2, SPINT4, ZNF691, SIRT2, HIGD1C, MAPK14, CDCP2, IER3IP1, TMEM167B, CORO1B, BOD1L1,
PLEKHG6, GNL3, UCK2, IRX3, LPIN3, GALNT15, DGAT1, SP6, ANKS1A, IL17RE, CCDC158, ECM2, WDR35, RAI2, ALDH6A1, ANK1, SLC25A33, TRAK1, PSMD5, ZSWIM4, YIPF6, CSTF1, RFTN2, GNA12, IL12RB2,
AQP11, CPEB3, KCNJ11, PLEKHO1, SLC16A8, JRKL, KLF12, PSMD13, RHOT1, COX5A, HSDL1, CENPI, GAS2, ANAPC11, MAST3, HPS3, COPS7B, VPS52, MLLT10, VPS41, STEAP4, TNFSF12, TADA3, TMEM213, RAB10,
MIEF1, MRPL33, NHS, ATG2A, MEDAG, RILP, RIMS1, FBRSL1, PPM1L, GPR139, EXOSC3, PCF11, LIAT1, CNGA1, SORD, PLEKHG4, BIRC7, FKBP8, RNF146, S1PR2, ATAD2B, UEVLD, MIF4GD, C16orf95, MGME1,
GPR119, CENPU, RHPN2, FBXW9, COQ10A, SLC35B4, KCTD13, ESRP2, FAM32A, VIPAS39, ETFRF1, WDR7, PRRG2, MFAP3L, MRPL1, HDHD3, HOXD1, ETHE1, KIF5B, SUN3, MAST2, H1-0, BANF1, GSTM5, MRPL46,
TENT4A, FDXACB1, ACYP1, KMT2A, HOXD8, MRPS25, NXPH4, ATP6V0D2, SERPINF1, SPMIP5, NUDT12, RASGRP4, CCDC63, DNAJC18, ECHDC1, BLOC1S5, TAX1BP3, XCR1, OR2T6, H4C16, ZNF585A, FSAF1, KLF3, FAM3B, HEATR3,
TMEM50B, SEPTIN12, TSFM, NRARP, DKK1, CA7, SLC25A46, SLC12A2, MTUS2, PFKFB3, AKAP10, CYP4A11, TXLNA, FITM2, FNDC8, CKM, UBE2G1, BICD1, PHACTR3, KIAA2013, KIFC3, DMAP1, GTF2B, NT5C, DNAAF19,
LDAF1, RIPK2, KIRREL3, MOB2, NOL8, PC, C2orf69, TCP11X2, SCARF1, ANKRD40, CDH16, LAMTOR2, RAP1GAP2, CYTH1, TRNP1, ADAP2, GUCD1, C1RL, STX8, SPIC, KHDC4, RASAL3, RBM48, EGFL6, PI15,
TOMM22, BAG5, PSMD7, C8orf82, APOL2, PPM1H, DHX37, LIG4, SERPINB12, DAD1, NEK4, NRSN1, CCT7, MBOAT1, RBBP4, MUC5B, ACOT13, TNMD, PSENEN, RLIM, NELFB, HDAC8, KIF20A, NSL1, SACK1H,
LOC101929327, ARK2N, NUDT21, C1orf116, PRSS56, CD14, MAP7, ITGB3, ACSL6, FSHB, C15orf61, SMIM24, SLC9B2, IFNG, THAP12, EFCAB9, KCTD9, ZBTB43, KRTAP13-2, RABEP1, NOPCHAP1, SDCBP, KCNC1, COMMD5, IL12B,
NPHS1, ADSS1, PRMT9, ACTR6, FADS6, SCYL2, ANTXRL, FGF5, CBLB, TSPAN12, SPECC1, SLC6A18, GLUL, PIDD1, SHANK2, TUBA1B, CCNI, GPR45, CNOT3, LYAR, RHOF, FDXR, PHPT1, CCDC38, TXNDC2,
VPS28, KLC4, SEMA3G, PIP4P2, ABCB9, SPATA4, LRRTM3, FOXC1, MAD2L1BP, INPP5E, ABCA13, GLRB, PELP1, DCST1, SEPTIN3, CNOT11, TRIM14, MRPL34, OLIG2, RBMX, TRIM54, MGAT3, VGLL3, ANXA6, DMRT2,
SLC38A1, DFFB, ADAMTS4, RNF217, CDH7, PRMT3, CYTL1, PAGR1, NEUROG3, FOXI2, NUP188, ITGBL1, HCFC1R1, PPIP5K2, GOLIM4, PPP1R18, UBQLN3, ACBD5, ABTB2, PVALB, CLTB, GZMK, ADTRP, ITPRID1, CCIN,
EPHA2, TSEN54, PABPC1L, SRGAP2, HINFP, PRXL2C, SUPT16H, TOP3A, SLC7A8, MPND, EIF3J, GPX4, ADGRG3, LGI2, ASIC1, PGPEP1, STK11, EFCAB14, STARD9, CNTFR, HCN2, OARD1, NAA60, TINF2, WTAP,
PSTK, FANCD2, CCDC126, OTUD6B, SLC24A2, SNRNP48, ST8SIA1, LRRC1, GLOD5, COPS5, TAF12, SLC9A4, SERPINB7, PIEZO1, VIRMA, ANKRD34B, CFAP263, QRSL1, ST7, MRPL13, FXN, CNOT2, SSTR1, CDK5RAP1, CIMIP4,
JAGN1, HPS1, FBXO48, MSN, GFER, NEMP2, GPATCH2, EFCAB11, FSTL1, IQSEC1, RPS19BP1, ZNF597, LRRC75B, LMAN2, DPP8, MRGPRD, ADCK2, FAM78A, DNPEP, OR4E2, RNF216, TET3, CILK1, BCAT1, YIF1A,
CD48, CD177, IKZF5, MPP7, CHERP, FOXH1, LCA5L, SMC2, KANK4, CCDC93, NUP88, ABRA, DNAJC1, C5orf15, TSLIG3A, NDUFA8, FABP12, PGP, ZFP91, MTMR3, CUL9, ATP6V1B1, KCNG4, ARL9, ARL3,
NR6A1, NAA40, UBE4A, TBX4, IRAK4, PDGFB, PARG, GANC, NDUFB6, BLNK, SRARP, MAP6, LOC101928220, NUS1, NR0B1, RAB9B, LYSMD2, MLST8, ATXN7, EMC7, ST3GAL2, SLC9D1, ARIH2, PRDM4, MARVELD3,
DELE1, RASA3, RBM8A, LRRC14, TAPT1, MBLAC2, WDR44, MRPL52, LRMDA, VCPIP1, TRAF3IP3, SELENOI, LTAP1, NYAP2, SH3BP5L, SLC7A1, TMEM39B, SMOX, RASSF10, RBM39, CIMIP6, PIN4, APPL2, DYNC1LI2, SLC16A1,
ATP5F1C, GMEB2, CROT, SLC46A2, ZNF317, EXTL2, STEAP2, WASF2, RIGI, TGFBRAP1, DDA1, GRIN2C, IQUB, PEX13, ECM1, CHD7, ASPH, SHISAL2B, HSPA4L, LHX9, C14orf39, C3orf18, ZNF175, PRRG4, DMRTB1,
JPH2, EPPIN-WFDC6, NDUFA9, WARS1, TAS2R39, ACR, GCM1, USPL1, ESAM, TRNAU1AP, ZFP28, SLC31A2, MRRF, SHBG, DNM3, KLF11, C6orf47, GBF1, COG6, ZKSCAN1, GRHPR, SDC3, RP1L1, ARL13B, ADGRF3,
GBGT1, RRN3, AIFM1, GFM2, EHD3, KLHL38, EVI5, CASKIN1, SFMBT2, PTAR1, NME8, RAB11FIP5, TMEM240, PGAP6, MMRN2, SLC30A8, SIRT5, PPM1B, PYCR1, PIM1, TOM1L2, FUNDC2, IQSEC3, ST3GAL6, RTN4IP1,
TSEN2, CBLN1, SLC4A3, TRIML1, C20orf173, GSPT1, SPATA22, EPB41L1, TM6SF1, STX1B, PWWP3B, PLA2G7, FBXO5, ZNF750, LGR6, CUZD1, FBXO42, HSCB, NPM3, NPHP4, CXCR3, STAP2, ICMT, MYH10, NACC2,
OCA2, NREP, LETM1, LTV1, CORO2B, CCDC81, PARP6, WSB2, SNX2, HSD17B12, CACNG7, SKIC2, FMN2, C8B, LIPN, CDC42BPA, TMEM170A, SOWAHD, TMEM139, TMEM250, KRT12, RCOR1, PHF7, ASTN2, PSMB6,
TTC8, ECHS1, CRHR1, CRTC2, CYSRT1, SKA1, ABCG1, CFL1, MMP24, DUSP5, RPS6KA1, CEP76, CD40LG, PNPLA7, TINAG, APOA4, FKRP, POLD3, TMX2, CHN2, ZIC2, ST8SIA5, RNF24, PFKFB1, SERPINB4,
SMAD7, ZNF12, SUGT1, USP5, TTI2, DENND4A, DIDO1, TBC1D1, CCR9, RABL2A, ARHGAP35, ENPP6, UBASH3B, PAX4, DAPL1, ZSCAN29, MDGA1, NEFL, KCNE4, CCDC33, LRRC39, SACM1L, ZNF606, POLR1B, NDFIP2,
TANGO6, MAPK8IP1, NUP85, HMOX2, SPHK2, IGF2BP2, NEFH, ACY3, TXLNG, MTCH2, ZC3H7B, NDUFA5, SLC6A15, BEND5, F2RL3, PSCA, CHRAC1, ACAT2, UBFD1, ELP6, TBC1D5, TSACC, NKIRAS1, GGT6, FHDC1,
SAMM50, MTA1, KIF3A, ODF2, NHLRC2, C3orf62, COTL1, TTC21B, NR1I2, ITPRIPL2, UBAP1, TBC1D10B, PTCHD4, MARK4, TRAPPC1, CYB5R1, ALOX5AP, AP1M1, TEDC2, MYO18A, MPC2, KCNK13, ZNF658, TTBK2, CISD3,
KCNJ12, PABIR1, ALKBH5, LSAMP, CXCR4, EIF5A2, SLC25A20, CNFN, GRXCR1, KLHL30, CYB561A3, HNRNPA2B1, DOCK8, UFM1, RAB5C, PCGF5, ALS2, ITK, PHACTR4, TASP1, P2RY6, MIA2, SASH3, IL36B, ZYX,
MGAT2, BAX, COL18A1, INTS1, CA4, MS4A1, ANO10, PDHX, SNRNP25, TRIM31, FAM110C, RNF19B, HYLS1, MARCHF2, UPP1, RBKS, PPA1, ORC3, CIDEC, NAXE, SLC35C1, CYP2S1, RUSC2, PUSL1, ALPK2,
MCEE, TSC22D3, B3GNT5, IKBIP, DEF8, C19orf81, PSME3, KIF26B, RFC2, FOXP3, CA2, CXXC5, SMAD9, COQ6, EIF4E, NOL11, PPDPF, ATN1, SMG1, STK17B, ARRB1, SAYSD1, PARPBP, NEUROD1, DNAH10,
TSSK1B, SEC11C, GJD2, CADM3, MTRFR, RAG1, ASF1A, NOBOX, RTEL1, INPP5J, PTRH1, NME1, DPF3, KNDC1, GIT2, CFAP95, LIFR, GPR39, SLC25A16, GDF7, KIF1C, HES2, JAZF1, TBCB, MCOLN1,
PHLDB1, MOB4, MLLT6, PRDX5, TMEM91, SVOPL, FABP2, SDHA, RAD9A, MAP3K6, CDH22, PGM5, CCPG1, SHH, MCF2, BNIPL, ODAD3, AK3, CDC40, NIT1, OR51A7, EIF1AX, TAOK3, KCNA2, ACYP2,
EXPH5, PNLIPRP1, BMS1, ZC3H11D, DUSP28, SLC38A9, SELENON, CDC42BPB, TNFAIP8, SPP1, GPR141, NSMCE3, TRIOBP, RNF34, DVL3, HELQ, TOGARAM2, POU4F2, MID1IP1, USP31, SAA1, HSD17B7, TMEM177, ZCCHC8, SNRK,
KCNK4, FAM111A, SMC1B, MAX, PROCR, AFP, NAT9, WNT11, DHRS1, UQCC6, PMM2, ZBTB4, MGAT5, POLR1E, DUSP10, ACOT2, TUBGCP5, MAN1C1, ZNF174, MSH4, GCNT3, DDO, CLMP, COX6B2, POLR2J,
KDM5C, MARCHF9, TPRG1, DENND2C, GARIN2, ARAP1, MOCS3, MRPL55, IFT52, TPP2, PITX3, REC8, PLCH2, ACADSB, HSF1, TATDN3, ST8SIA2, TTLL7, HAUS3, NHLH1, ENTPD2, SYPL1, CNST, C2CD4C, ELOVL4,
MAP2, PHF23, SIX2, KLHL42, EIF1B, TRAPPC11, CASP9, EFR3A, TRIM65, TMX3, HOGA1, SOAT1, TULP1, HIPK2, ANKRD60, FAM163A, LBH, PPP1R3G, MVB12A, TVP23A, LCN8, TEDC1, FNDC11, WWC2, NFIC,
NMNAT2, BCAS3, DNAJC9, STK24, CAVIN3, ROS1, MNAT1, ENTREP2, NT5C2, PSMD12, UQCR10, ACSS2, PSMB7, ITIH2

Low expression (325):
ATG9B, EGR1, LIMD1, RFC3, CERS5, ARHGDIA, CDH13, FOSL1, ARL6, HSPA2, EGFL7, TMEM176A, HTATIP2, ACER3, SPIDR, MIOX, XRCC2, P2RY12, TRIM27, FOSL2, AP2A2, CISH, IFT172, CA12, NPR3,
ACTN1, CNTN5, PRR3, PDGFD, ANO2, SPACA3, SUSD2, SCP2D1, STX1A, DMWD, PSD, IFT27, RLBP1, IGF1, GABRA2, SINHCAF, TIMP2, PHLDB2, SREBF2, KCNMB1, KMT2B, TGFB1I1, SFRP4, TUT1, SIGLEC10,
KPNA7, LRATD1, B3GNT1, CASD1, HAUS2, CXADR, CACNA1E, HNF4G, BDNF, SELENBP1, KIAA0753, A4GALT, RNASET2, SLC23A1, GGCX, SGCE, SCN3B, CLCC1, STARD3NL, LRATD2, CALHM5, TRPC4, GALNTL6, ZNRF1, SLC8A1,
SLC35F5, SUPT6H, CHMP6, OR6N1, FCGR2B, RALBP1, EIF4ENIF1, RPF2, ANKRD10, GPC3, LGALS9B, SPATA16, EBF2, GALNT14, EYA2, GNAI2, DCAF7, EBI3, PDE1A, DPF1, S100A6, LAT2, RNASE9, TWIST2, PRRC2B,
HLF, SLC23A2, SORCS3, ATP6AP1, COL6A2, USHBP1, RCN1, HYCC1, KCNQ5, SNRPB2, AP3M2, EIF3H, VKORC1, MTMR10, DKK3, CDO1, CCNE2, ALDOB, PPP6R3, PLEKHF2, FMO1, GLRA3, FNDC3A, OTULINL, RBP4,
CADM1, PRKACB, OTP, ENTPD1, CD300LD, HERC1, PER1, KCNH5, CLEC4G, PDGFRA, BCL11A, LCA5, SLAMF1, PARVG, CER1, GPD2, CLEC11A, COL4A1, TIPE3, DDX39B, BRINP3, SHISA9, GRK4, DRD5, HDGFL2,
SLC22A13, B4GALT3, PLB1, RABIF, CDC42EP2, CAVIN2, EAF2, NPY1R, MIEF2, GPR19, PLIN2, FLJ22184, ADCY6, COPZ2, MDP1, LPL, CCDC83, CDH11, TMEM45B, BMP10, S100A10, ATP2B1, ARPC3, PCDHGA12, PLEKHM1,
DISP3, TCEAL7, TTC14, ADAMTS9, COL6A6, S100PBP, JCAD, AJUBA, AGO2, CA8, ZNF235, NFKB2, TSEN34, PPP1R9A, SLF2, HPCA, SFPQ, FXYD7, ERC2, CDKL5, PGRMC1, RPS15A, ZNF296, CHMP2A, TMEM176B,
DUSP7, RAB9A, GRM7, DOCK6, COMMD10, TLR9, ZNF804B, ZSWIM8, NT5DC1, DTX3, RPS11, RPS14, FERD3L, NDC1, DONSON, PCDHA1, FBXL6, FFAR3, AHRR, ARHGAP4, MIOS, KIF15, PMS1, FZD5, NTRK2,
C9orf43, SGCZ, EPCAM, EDN2, PIM2, DDIT4L, LZIC, WSB1, VWA5A, NPHP3, ATOH8, NUP58, BRK1, FOXA1, CDKN2C, LANCL1, BOK, ANKRD49, RGS7, EPN2, CNN2, PTPN5, VPS35, CERS4, SMG7,
TJAP1, KRABD3, PTPRO, NUCB2, KCNK2, RNASE2, NPY, UBE2K, BPIFB4, INPPL1, SMARCD3, PILRA, C12orf57, CSN2, ALX4, RORB, BRD3, CHRNA2, ASTN1, TGFBR2, NECAB2, HTR2A, ACP2, SGMS1, GPR85,
CDK2AP1, LRRC55, VSIR, MVP, RFX1, SLC44A3, C1QA, UBE3A, PHKA1, RTL1, GOLGA7B, ERLIN1, LRRC42, DMTF1, CTSS, TRANK1, TCERG1L, RAP2B, PPP4R2, CDK2, FNDC9, TRUB2, DPP10, GIGYF2, ADCYAP1,
THAP2, UPF3A, ARPC1B, PCDH18, PPP1R14C, EYA4, PTPRK, ATP8A1, CNTN4, ZDHHC11, PTRH2, GABRB1, LMNA, PTPRN, SRSF3, GNB2, ARNT2, TWSG1, PACS1, UNC13A, SIM2, TMEM50A, SLC44A2, CHSY1, IST1
